# cataract 41

Organism: Mus musculus
Source: Alliance of Genome Resources disease annotations
Evidence codes: IEA electronic annotation

A cataract that has material basis in heterozygous mutation in the WFS1 gene on chromosome 4p16.

Associated genes (1):
- Wfs1 (wolframin ER transmembrane glycoprotein): implicated via orthology, IEA based on WFS1 (Hsa)

Identifier: DOID:0110241
Synonyms: Cataract 41, Congenital Nuclear Type; Cataract, Nuclear Total; CTRCT41
Parent terms: is a autosomal dominant disease; is a cataract
